Organism: Drosophila melanogaster
Source: Alliance of Genome Resources disease annotations
Evidence codes: IEA electronic annotation

Associated genes (1):
- Ptx1 (Ptx1): implicated via orthology, IEA based on PITX3 (Hsa)

Disease: anterior segment dysgenesis 1
An anterior segment dysgenesis that has material basis in heterozygous mutation in the PITX3 gene on chromosome 10q24.
Identifier: DOID:0080606
Synonyms: ANTERIOR SEGMENT DYSGENESIS 1, MULTIPLE SUBTYPES; ASGD1
Parent terms: is a autosomal dominant disease; is a anterior segment dysgenesis
